Organism: Homo sapiens
Source: CellMarker 2.0
Tissue: Fetal liver
Condition: normal

Marker genes (2):
- GATA1 (GATA binding protein 1): experiment (PMID 32690901)
- GATA2 (GATA binding protein 2): experiment (PMID 32690901)

Cell type: Megakaryocyte-erythroid-mast cell progenitor cell, Fetal liver
Papers: Comparative analysis of cell lineage differentiation during hepatogenesis in humans and mice at the single-cell transcriptome level. Cell research 2020 (PMID 32690901)
